GO term: SCF complex assembly
Species: Mus musculus
Database: Gene Ontology annotations
Description: The aggregation, arrangement and bonding together of a set of components to form the SKP1-Cullin/Cdc53-F-box protein ubiquitin ligase (SCF) complex.
Identifier: GO:0010265
Parent terms: is a protein-containing complex assembly
Aspect: biological process
Evidence codes: IBA biological aspect of ancestor; IEA electronic annotation; ISO sequence orthology; ISS sequence or structural similarity

Genes annotated directly (2):
- Cand1 (cullin associated and neddylation disassociated 1): involved in, IEA; ISS; IBA; ISO
- Cand2 (cullin associated and neddylation dissociated 2 (putative)): involved in, IEA; IBA
